# Alveolar rhabdomyosarcoma

Organism: Homo sapiens
Source: Enrichr library DisGeNET
Set type: genes associated with a disease
Resource: https://www.disgenet.org

Genes (67):
ALK AP2B1 APEX1 CAV1 CCN3 CDK4 CDKN2A CHL1 CNR1 CPT1A DLK1 E2F1 EGFR EPHB2 ERBB2 ERBB3 EWSR1 FAM193B FGFR1 FGFR4 FLI1 FOXO1 FRZB HBD HES6
IGF1R IGF2 IGFBP2 ILK KIDINS220 MAPK1 MAPK8 MDM2 MEG3 MET MIR17HG MIR200C MYC MYCN MYF6 MYOD1 MYOG NCAM1 NCOA1 NCOA2 NR0B1 PAX3 PAX5 PAX7 PDGFRA
PGP PLK1 RAC1 RASGRF1 RASSF4 RB1 RHD SLC2A4 SPRY1 SUV39H1 SYP TFAP2B TP53 TP73 TSN XAGE1A XAGE1B
